microRNA set: AP000351.8
Species: Homo sapiens
Database: miEAA, NPInter mature

microRNAs (6):
hsa-miR-103a-2-5p, hsa-miR-196b-3p, hsa-miR-3529-5p, hsa-miR-363-5p, hsa-miR-379-3p, hsa-miR-431-5p
